Organism: Homo sapiens
Source: Harmonizome dataset DGIdb Drug Targets 2026
Set type: drug
Association: protein-drug associations by data aggregation and curation
Measurement: association by data aggregation

Genes (18):
- FMO3 (flavin containing dimethylaniline monoxygenase 3)
- TNFRSF10A (TNF receptor superfamily member 10a)
- TAC1 (tachykinin precursor 1)
- APC (APC regulator of Wnt signaling pathway)
- AKR1B1 (aldo-keto reductase family 1 member B)
- BIRC5 (baculoviral IAP repeat containing 5)
- PTGS1 (prostaglandin-endoperoxide synthase 1)
- RXRA (retinoid X receptor alpha)
- PTGS2 (prostaglandin-endoperoxide synthase 2)
- MYC (MYC proto-oncogene, bHLH transcription factor)
- PIK3CA (phosphatidylinositol-4,5-bisphosphate 3-kinase catalytic subunit alpha)
- CYP2C9 (cytochrome P450 family 2 subfamily C member 9)
- CYP2C19 (cytochrome P450 family 2 subfamily C member 19)
- CYP1A2 (cytochrome P450 family 1 subfamily A member 2)
- KDM4E (lysine demethylase 4E)
- CYP2D6 (cytochrome P450 family 2 subfamily D member 6 (gene/pseudogene))
- CYP3A4 (cytochrome P450 family 3 subfamily A member 4)
- EHMT2 (euchromatic histone lysine methyltransferase 2)

Gene list: SULINDAC
A monocarboxylic acid that is 1-benzylidene-1H-indene which is substituted at positions 2, 3, and 5 by methyl, carboxymethyl, and fluorine respectively, and in which the phenyl group of the benzylidene moiety is substituted at the para position by a methylsulfinyl group. It is a prodrug for the corresponding sulfide, a non-steroidal anti-inflammatory drug, used particularly in the treatment of acute and chronic inflammatory conditions. (Chemical Entities of Biological Interest Ontology, CHEBI_9352)
Link: https://dgidb.org/results?searchType=drug&searchTerms=SULINDAC
